# reproductive system morphology variant

Organism: Caenorhabditis elegans
Source: WormEnrichr library Phenotype AutoRIF Predicted zscore
Set type: genes predicted for the term from their co-expression with genes already linked to it

Genes (200):
adr-1, alg-2, ama-1, ani-1, apc-17, apr-1, arid-1, arrd-4, asd-1, aspm-1, atm-1, attf-2, attf-3, bath-9, bet-2, bltp-2, bmk-1, bub-3, C01G6.3, C05D9.7, C06B8.7, C07D10.5, C35E7.5, C50F2.2, cam-1,
capg-1, cbp-1, ccr-4, cdc-25.2, cdh-4, cdl-1, cdt-1, cec-4, cec-5, cec-8, ced-4, ced-9, chd-3, chd-7, chdp-1, cht-1, cip-2A, citk-1, citk-2, cnt-2, coh-1, csk-1, cya-1, cyk-4, dpy-26,
dpy-28, dscc-1, dsh-2, ebax-1, ect-2, EEED8.15, efl-1, efn-4, emb-5, ergo-1, eya-1, F12F6.1, F33E2.5, F33H2.3, F44F1.6, F54D5.5, fbxc-40, fbxc-51, gei-4, gei-6, gex-2, grld-1, gsox-1, hcp-1, hcp-6,
hda-1, hel-1, him-1, hmp-1, hmp-2, hrpa-1, hrpr-1, hrpu-1, icp-1, igcm-3, ing-3, inx-3, isw-1, jmjd-2, kle-2, lat-1, let-418, let-526, let-711, lex-1, lin-35, lin-36, lin-38, lin-53, lin-54,
lsd-1, mab-20, mcd-1, mcm-2, mcm-4, mcm-7, mel-11, mel-28, mep-1, mes-4, mig-14, mis-12, mtm-3, noca-1, nono-1, npp-10, npp-21, npp-3, npp-8, nrde-3, orc-4, panl-3, par-2, par-3, pbrm-1,
pcmd-1, pfs-2, phf-10, pig-1, pis-1, plk-1, pola-1, pole-1, ppm-1.D, pqe-1, pqn-59, pqn-65, pqn-87, prp-8, rga-4, rha-1, rif-1.1, rig-4, rsp-2, sam-10, sas-1, scc-1, scc-3, sdc-1, set-16,
set-2, set-26, sftb-1, smc-3, smc-4, smrd-1, snrp-200, spat-3, spdl-1, spt-5, src-1, ssl-1, sto-1, sup-17, sur-2, swsn-1, swsn-2.2, swsn-4, swsn-6, swsn-7, sys-1, T09B4.5, T19H12.2, T26C12.3, tam-1,
tba-1, tbb-1, ten-1, tim-1, tlk-1, top-2, tres-1, trr-1, tsct-2, ubr-5, ulp-2, unc-37, unc-40, unc-71, unc-84, vab-1, W04A8.6, W05H9.4, wnk-1, xpo-1, Y48G1C.8, Y53F4B.9, Y77E11A.7, zen-4, ZK1053.4
